NFYC (nuclear transcription factor Y subunit gamma)
Homo sapiens, ChEA3 tissue library, lymphatic

Content: genes co-expressed with the factor in samples of this tissue

Co-expressed genes (299):
PCIF1, PTPN7, ARHGAP9, RAC2, PRAM1, HSH2D, TRPT1, ARPC2, PSMB10, GAB3, TTC31, MTM1, TMEM94, DCAF11, TXK, GIT2, OTUB1, SNX17, IL32, ARHGDIB, RORC, BACC1, ARMC7, SIGLEC7, ELOVL6,
IL2RG, MYCBP, TAPBP, STK26, ARHGEF6, SELPLG, MAPKAPK3, MEI1, FCER1G, UBE2L6, PIM2, UBE2F, UCP2, CALCOCO2, LPXN, ID2, TREX1, NRM, TRIM21, ENTPD1, PSME2P2, SLC25A40, SCYL3, GPR68, NCR1,
RBPJ, ATP8B4, ECH1, MYO1F, CD300C, PPCDC, SLA, CD53, RP11-420H19.3, ATP5F1EP2, BLVRA, NCR3, NCR2, RPA1, CSF2, FAM120B, VAMP8, LST1, EIPR1, CD58, RP11-217O12.1, RP11-452D12.1, PSME1, NDUFS8, TEX30,
TMIGD2, SPDYE21, CD40LG, PEX11B, PSME2, SLC35D1, STXBP2, HDAC8, SH2D1B, TYROBP, DAZAP2, MYD88, NCF4, MUL1, CAPN12, POLR2G, BIVM, RP4-742C19.12, CD52, KRT86, ISOC1, IL16, SLC35A4, TMEM234, TMEM229B,
ACTG1P11, ACTG1P2, INTS9, ANP32E, STAP1, ELOVL1, MARS1, TBC1D31, KRT81, ZNF764, AC254944.1, CORO1A, SF3A3P2, POGLUT2, KCNAB2, RGS6, FASLG, HPS1, SELENOS, TMEM138, PDE6G, TBP, PIK3R5, PTGDR, LINGO4,
SNRPEP2, PIK3CD, TRAFD1, MOB3A, ABHD4, NOD2, RPA2, ACAA2, EMBP1, RIPK3, LSP1, KIT, AP000350.10, PTPRCAP, TIPE2, STAMBPL1, SPDYE8, HCFC1, MAD2L1BP, S100A4, SPCS2P4, JAGN1, RP11-295B17.6, PRUNE1, LIF,
PIGS, ARHGAP33, REEP4, IL4I1, TNFSF10, OSM, TADA1, SCAMP3, PYROXD2, FES, DHX35, PRH1, RNF4, CRACR2A, WDR83OS, CD96, ZDHHC12, SH3BGRL3, IL12RB1, CATSPER1, IL18R1, CDK2AP2, HOPX, STK17B, CKLF,
ACTBP1, MYL12A, IST1, STYXL1, MYO1G, TOMM20P2, IRF5, CCDC97, CYB561D2, SLC25A35, RAP1B, BMAL1, IRF9, ACYP1, CASP9, CARD9, GOT2P3, BST2, KRT83, NPRL2, RP11-468E2.4, BIN2, SPDYE11, OSTF1, ARHGAP15,
SNAP29, USP39, ABHD13, KLRB1, RMC1, CAT, CACNA2D4, TRGV9, EFCAB8, DPF2, VCF1, EEF1B2P4, CISH, PSMB9, RP11-196I18.3, MAML1, SRI, CCND2, TOR1A, CBLL1, ZNF346, ATP6AP2, CEP83, IFITM1, EXOSC3P1,
ZFP36L1, EXOC2, PRMT2, IFITM2, TDRKH, RCBTB2, RP11-615J4.4, IGHEP2, GALE, TRGV7, TNF, B3GALT5, FGD3, POC1B, B9D2, ATXN10, SLC61A1, ORMDL2, TRDC, NAALADL1, PPIAP2, MUTYH, TNFRSF18, CLDND1, LAT2,
TRGC1, GGT1, KRT85, SUPT20H, QNG1, MAT2B, TOR1AIP1, TANK, SLFN12L, SEPTIN7P1, CNOT9, CUTC, RUNX2, AP1G2, CENPCP1, ACTBP14, RNFT1, IKBKE, GPR174, STN1, PTK2B, PBDC1, SKAP1, RABIF, SPDYE9,
REC8, SLC4A10, ASTE1, EIF2B4, CYREN, PSMB8, PREX1, RPUSD3, COMMD7, YWHAZ, SLC10A7, LCP1, NHERF1, THOC6, PIAS3, RAE1, GYG1, FIBP, RP11-12M9.4, TOX4, POC5, YWHAEP7, TNFSF14, STK24P1
